Drugs and their targets in the Therapeutic Target Database (DSigDB)
Organism: Homo sapiens
Each line gives the genes, then the name.

inhibitor of KCNH2 -> CHEMBL1172205
drug s of KCNH2; blocker of KCNH2 -> amiodarone
inhibitor of KCNH2 -> CHEMBL486537
inhibitor of KCNH2 -> CHEMBL44310
inhibitor of KCNH2 -> CHEMBL1172204
inhibitor of KCNH2 -> 5-(3-BENZYLPYRROLIDIN-3-YL)-1H-INDOLE (STRUCTURAL MIX)
blocker of KCNH2 -> Almokalant
inhibitor of KCNH2 -> 602306-29-6
inhibitor of KCNH2 -> CHEMBL495074
inhibitor of KCNH2 -> CHEMBL1223815
inhibitor of KCNH2 -> CHEMBL46523
inhibitor of KCNH2 -> Mdl 74156
inhibitor of KCNH2 -> AGN-PC-00KFNA
inhibitor of KCNH2 -> CHEMBL584549
inhibitor of KCNH2 -> N-Demethyl Olanzapine
inhibitor of KCNH2 -> (R)-ONDANSETRON
inhibitor of KCNH2 -> CHEMBL148565
inhibitor of KCNH2, ADORA3 -> NITD609
inhibitor of KCNH2, CASR -> NPS-2143
inhibitor of KCNH2, CCR5 -> NIFEVIROC
inhibitor of KCNH2, CYP2D6 -> ISOQUINE
inhibitor of KCNH2, CYP2D6 -> desethylamodiaquine
inhibitor of KCNH2, CYP2D6 -> CHEMBL550063
inhibitor of KCNH2, CYP2D6 -> GSK-369796
multitarget of KCNH2, SCN11A; drug s of KCNH2, KCNQ1, SCN11A; blocker of KCNH2, KCNQ1, SCN11A -> Nerispirdine
inhibitor of KCNH2, PDE3A -> vesnarinone
blocker of KCNJ10 -> ACV & Triapine
drug s of KCNJ10; blocker of KCNJ10 -> chlorpropamide
drug s of KCNJ10 -> Gliquidone
drug s of KCNJ10 -> minoxidil
drug s of KCNJ10; blocker of KCNJ10 -> Mitiglinide
drug s of KCNJ10; blocker of KCNJ10 -> Glisoxepide
drug s of KCNJ10; blocker of KCNJ10 -> glipizide
drug s of KCNJ10 -> acetohexamide
drug s of KCNJ10; blocker of KCNJ10 -> SBB066156
blocker of KCNJ10 -> Clamikalant sodium
drug s of KCNJ10; blocker of KCNJ10 -> tolazamide
inhibitor of ABCC8, KCNJ11; blocker of KCNJ10 -> Clamikalant
drug s of KCNJ10 -> Glidiazine
drug s of KCNJ11 -> AGN-PC-0052SD
